# fetal alcohol syndrome

Organism: Caenorhabditis elegans
Source: Alliance of Genome Resources disease annotations
Evidence codes: IEA electronic annotation

A fetal alcohol spectrum disorder that results in severe mental and physical defects which can develop in a child when the mother drinks alcohol during pregnancy. The presenting features include craniofacial dysmorphology (microcephaly, smooth philtrum, thin upper lip, small eye openings), pre- and postnatal growth deficiency, and central nervous system dysfunction.

Associated genes (1):
- rho-1 (Ras-like GTP-binding protein rhoA): marker via orthology, IEA based on Rhoa (Rno)

Identifier: DOID:0050665
Parent terms: is a fetal alcohol spectrum disorder; is a syndrome
